Organism: Candida albicans SC5314
Source: Gene Ontology annotations
Aspect: molecular function
Evidence codes: IBA biological aspect of ancestor

Genes annotated directly (1):
- PDK2 (protein kinase): enables, IBA

GO term: pyruvate dehydrogenase (acetyl-transferring) kinase activity
Catalysis of the reaction: ATP + L-seryl-[pyruvate dehydrogenase E1 alpha subunit] = ADP + H+ + O-phospho-L-seryl-[pyruvate dehydrogenase E1 alpha subunit].
Identifier: GO:0004740
Parent terms: is a protein serine/threonine kinase activity
